# NDRG1

Organism: Homo sapiens
Source: Harmonizome dataset Pathway Commons Protein-Protein Interactions
Set type: interacting protein
Association: protein-protein associations from low-throughput or high-throughput protein-protein interaction data
Measurement: association by data aggregation

N-myc downstream regulated 1. This gene is a member of the N-myc downregulated gene family which belongs to the alpha/beta hydrolase superfamily. The protein encoded by this gene is a cytoplasmic protein involved in stress responses, hormone responses, cell growth, and differentiation. The encoded protein is necessary for p53-mediated caspase activation and apoptosis. Mutations in this gene are a cause of Charcot-Marie-Tooth disease type 4D, and expression of this gene may be a prognostic indicator for several types of cancer. Alternatively spliced transcript variants encoding multiple isoforms have been observed for this gene. [provided by RefSeq, May 2012] (NCBI Entrez Gene Database, 10397)

Genes (163):
ABCC3, ABHD16A, ACER3, ACO2, ACOT7, ACSL3, ACTG1, ACTG2, AGR2, AIFM1, ALDOA, ANXA2, ANXA5, ANXA6, AP1M2, AP2M1, APRT, ARAF, ARL4D, ASS1, ATP1A1, BCL2L11, CAB39L, CANX, CAPN5,
CDH1, CKAP4, CKB, CLIC1, CLNS1A, CLTC, CNDP2, COPA, COPB2, CTNNB1, CTSB, CUL2, CUTA, DARS1, DDX1, DDX39B, DDX47, DDX5, DES, DLST, DPP3, EED, EEF1G, EEF2, EIF2A,
EIF2S3, EIF3E, EIF4H, ELP6, EWSR1, EXOC3, FASN, FBXO32, FCGBP, FLNB, FLNC, FTO, GABARAP, GSK3A, GSR, GSTP1, HNF4A, HNRNPF, HNRNPH1, HNRNPU, HSD17B3, HSD17B4, HSP90AA1, HSPA4, HSPA5,
IGBP1, IGKC, IL20RA, ILF3, KIF5B, KYNU, LDHA, LGALS4, MAOA, MAP2K6, MLH1, MME, MUC2, MVD, MYL6, NAMPT, NCF4, NDFIP2, NDUFS8, NONO, NT5C3B, NUCLEOLIN, PABPC1, PARP12, PARVA,
PEPD, PGD, PHYHIP, PKM, PLPP2, PMS2, PPP2R2A, PRKACA, PSMC2, PSMC3, PSMD2, PTGDS, PTP4A2, PTPRH, RAD23B, RAPGEFL1, RPL24, RPL3, RPL4, RPN2, RPS16, RPS2, RPS20, RPS26, RPS3,
RPS5, RPS6, RPS8, RPS9, RRBP1, RUVBL2, S100B, SEC23A, SEC61A1, SELENBP1, SERPINF1, SGK1, SHMT2, SLC25A23, SLC25A6, SPAG9, SPTAN1, SQSTM1, STAP2, SUMO2, SUZ12, TAGLN, TARS1, TLE3, TMSB4X,
TPRG1L, TRIM23, TXN2, UBC, UPF1, VAMP8, VCP, VPS51, XRCC5, XRCC6, YWHAG, ZER1, ZNF155

Link: http://www.ncbi.nlm.nih.gov/gene/10397
